Bilateral single transverse palmar creases
Homo sapiens, DisGeNET, all sources

UMLS: C1862095
Class: Finding

Score 0.1 to 0.3 (65):
BMPR1B, EXT1, FGF9, FGFR3, FGFR2, KMT2A, MYH3, ROR2, PEPD, PEX1, PEX6, PEX10, PEX12, PEX13, PEX14, NECTIN1, PEX19, PEX2, PEX5, RAD21, DPF2, SLC16A2, SMARCA4, SMARCB1, SMARCC2,
SMARCE1, SOX4, SOX11, TNNI2, TNNT3, TPM2, TRPS1, TWIST1, UBA1, GDF5, SMC1A, ARID1A, PEX3, PEX11B, SMC3, NOG, PEX16, CHST3, TBX4, HDAC4, CD96, PNPLA6, KAT6B, AMACR, NIPBL,
SIN3A, ANKRD11, SETD5, PEX26, HDAC8, ARID1B, SMOC1, NXN, DIS3L2, CCBE1, CKAP2L, ESCO2, ARID2, NALCN, RNU4ATAC
